# ubiquitin-dependent protein catabolic process

Organism: Drosophila melanogaster
Source: Gene Ontology annotations
Aspect: biological process
Evidence codes: IBA biological aspect of ancestor; IDA direct assay; IEA electronic annotation; IGI genetic interaction; IMP mutant phenotype; IPI physical interaction; ISS sequence or structural similarity

The chemical reactions and pathways resulting in the breakdown of a protein or peptide by hydrolysis of its peptide bonds, initiated by the covalent attachment of a ubiquitin group, or multiple ubiquitin groups, to the protein.

Genes annotated directly (26):
- ari-1 (ariadne 1): involved in, IMP PMID:21900267; IBA
- Bruce (BIR repeat containing ubiquitin-conjugating enzyme): involved in, IMP PMID:21886178
- Cul4 (Cullin 4): involved in, IEA; ISS PMID:18381890
- Diap2 (Death-associated inhibitor of apoptosis 2): involved in, IMP PMID:17205079
- eff (effete): involved in, IMP PMID:12021769; IGI with SGD:S000000286, SGD:S000002466 PMID:1310935; IBA; IEA
- Fbw5 (F-box and WD repeat domain containing 5): involved in, ISS PMID:18381890
- Fbxl4 (F box and leucine-rich-repeat gene 4): involved in, IMP PMID:29174887
- Herc4 (HECT and RLD domain containing E3 ubiquitin ligase 4): involved in, IDA PMID:26125558; IBA
- not (non-stop): involved in, IGI with Prosbeta6 PMID:11182084; IEA
- Npl4 (Nuclear protein localization 4): involved in, IMP PMID:19782090; IEA
- park (parkin): involved in, IMP PMID:20194754; IBA
- Pink1 (PTEN-induced putative kinase 1): involved in, IMP PMID:20194754
- POSH (Plenty of SH3s): involved in, IMP PMID:16179944
- Rnf146 (Ring finger protein 146): involved in, IBA; IEA; ISS PMID:21478859
- Rpn12 (Regulatory particle non-ATPase 12): involved in, ISS PMID:19277057
- Rpn12R (Regulatory particle non-ATPase 12-related): involved in, ISS PMID:19277057
- sina (seven in absentia): involved in, IPI with lwr PMID:9334332; IEA
- Smurf (SMAD specific E3 ubiquitin protein ligase): involved in, IMP PMID:12754252; IMP PMID:24302888
- TER94 (Transitional endoplasmic reticulum 94): involved in, IMP PMID:19782090
- Topors (Topoisomerase I-interacting protein): involved in, IDA PMID:14871887
- Ubc6 (Ubiquitin conjugating enzyme 6): involved in, IMP PMID:21205821
- UbcE2H (Ubiquitin conjugating enzyme E2H): involved in, IBA; IEA
- Ube3a (Ubiquitin protein ligase E3A): involved in, IMP PMID:24292889; IEA
- Ube4A (Ubiquitination factor E4A): involved in, IDA PMID:34078905; IEA; IBA
- Ubqn (Ubiquilin): involved in, IMP PMID:29247619; IBA
- Ufd1 (Ubiquitin fusion-degradation 1-like): involved in, IMP PMID:19782090; IEA

Genes annotated directly: involved in, IEA (44):
- Prosalpha2 (Proteasome alpha2 subunit)
- Usp10 (Ubiquitin specific protease 10)
- ec (echinus)
- Cul5 (Cullin 5)
- Prosalpha3T (Proteasome alpha3 subunit, Testis-specific)
- Prosalpha5 (Proteasome alpha5 subunit)
- CG43089 (uncharacterized protein)
- Uch (Ubiquitin carboxy-terminal hydrolase)
- Uch-L5 (Ubiquitin carboxy-terminal hydrolase L5)
- Usp5 (Ubiquitin specific protease 5)
- CG4661 (uncharacterized protein)
- CG34375 (uncharacterized protein)
- caly (calypso)
- CG15800 (uncharacterized protein)
- CG6688 (uncharacterized protein)
- Cul1 (Cullin 1)
- sinah (sina homologue)
- Prosalpha7 (Proteasome alpha7 subunit)
- mib2 (mind bomb 2)
- DUBAI (Deubiquitinating apoptotic inhibitor)
- Prosalpha6T (Proteasome alpha6 subunit, Testis-specific)
- Prosalpha4T1 (Proteasome alpha4 subunit, Testis-specific 1)
- Prosalpha1R (Proteasome alpha1 subunit-related)
- Prosalpha3 (Proteasome alpha3 subunit)
- Prosalpha6 (Proteasome alpha6 subunit)
- Prosalpha1 (Proteasome alpha1 subunit)
- Usp2 (Ubiquitin specific protease 2)
- Usp14 (Ubiquitin specific protease 14)
- Cul3 (Cullin 3)
- CYLD (Cylindromatosis)
- Usp8 (Ubiquitin specific protease 8)
- Prosalpha4 (Proteasome alpha4 subunit)
- Usp7 (Ubiquitin-specific protease 7)
- puf (puffyeye)
- faf (fat facets)
- Su(dx) (Suppressor of deltex)
- Skp2 (S-phase kinase-associated protein 2)
- Usp20-33 (Ubiquitin specific protease 20/33)
- mib1 (mind bomb 1)
- Usp15-31 (Ubiquitin specific protease 15/31)
- Prosalpha4T2 (Proteasome alpha4 subunit, Testis-specific 2)
- Usp1 (Ubiquitin specific protease 1)
- CG5440 (uncharacterized protein)
- Cul2 (Cullin 2)

Genes annotated directly: involved in, IBA (32):
Roc2, dnr1, Ubc10, CG3356, Cnot4, Ubc84D, Rpn9, CG31528, elfless, Rpn6, Uba1, CSN3, ari-2, lmgA, Ntan1, CG17030, Hecw, Ndfip, Rpn3, roq, HUWE1, CG9014, CG13344, CG3223, Roc1a,
Roc1b, Rchy1, CG7656, Ubc7, CG5087, elgi, CG8188

Genes annotated directly: involved in, ISS (5):
- Cbl (Cbl proto-oncogene)
- CG13994 (uncharacterized protein)
- I-3 (Inhibitor-3)
- pic (piccolo)
- Wdr81 (WD repeat domain 81)

Genes annotated directly: involved in, IEA; ISS (10):
SkpF, SkpC, SkpE, Ufd4, SkpA, SkpD, SkpB, ctrip, Uch-L5R, CG2681

Genes annotated directly: involved in, ISS; IBA (8):
- CG12362 (uncharacterized protein)
- CG14739 (uncharacterized protein)
- CG33144 (uncharacterized protein)
- CG4238 (uncharacterized protein)
- Rnf11 (Ring finger protein 11)
- Rpn13 (Regulatory particle non-ATPase 13)
- Rpn13R (Regulatory particle non-ATPase 13-related)
- snama (something that sticks like glue)

Genes annotated directly: involved in, IEA; IBA (8):
Ube4B CG8141 CG34308 CG32847 Nedd4 sordd2 EloC sordd1

Further genes annotated to more specific terms (202):
Rpn2, Rca1, CG11044, CG12099, Rpt4R, Fsn, APC4, jet, SP555, dmpd, Vps37B, CG11275, Apc2, CG31835, EloB, Cks30A, Ltn1, CG6966, CG12795, poe, gcl, gus, CkIalpha, CG33969, CG7275,
CG32085, CG11658, CG43058, mop, CG7220, CG30466, CG9316, sip3, CG8892, Prosbeta5, Vhl, Rpt6R, CG42383, CG13088, Ubc87F, Rpt1, mi, Rpn10, Fem-1, CG12084, Rpn11, Vps60, Vps28, FipoQ, Cdc27,
Kaz, CG2247, Sou, Prosbeta4R1, Rpt4, Mvb12, CG7707, CG7694, Vta1, Chmp1, Vsp37A, Prosbeta3, Kdm2, Pomp, CG3526, CG14435, Rpt3, Stam, tn, ida, trbd, CG42585, Apc, Fbl6, dx,
Prosbeta2, CG9003, l(2)dtl, CG15097, CG13766, CG13085, ebi, CG18467, CG4911, ago, Prosbeta5R1, Ate1, CG31642, Rpn5, Rpt2, pall, CG11710, CG5961, Sem1, Rpn7, kel, DCAF12, ohgt, Keap1, Kcmf1,
CG15412, CG30094, CG12010, Ubr3, Prosbeta1, Rpn8, cort, CG31633, CG9426, Trim9, klhl10, lsn, shrb, CG5199, m-cup, CG5498, KLHL18, Cdc16, Prosbeta6, Iru, mr, Rpn1, CG3457, Fbxo42, Prosbeta7,
CG17754, APC10, shtd, CG14937, fzy, Plap, CG40045, Vps2, Prosbeta2R1, Fbxl7, CG12520, CG34025, Pat1, dah, Prosbeta4, CG10694, dgrn, sgg, fzr2, CG10516, CG32221, fzr, APC7, slmb, Vps4,
CG9945, CG7058, inc, Prosbeta4R2, Prosbeta5R2, CG1317, CG8272, CG7148, CG12402, Vps20, ntc, Dora, morgue, Cul6, Rpt3R, CG17019, STUB1, Ppa, Vps24, TSG101, Clbn, Cdc23, CG5003, Axn, Bre1,
p47, Rad23, RanBPM, Vps36, Hrs, rdx, Ubr1, Trc8, ALiX, Prosbeta2R2, CG10435, Vps25, fsd, phyl, FBXO11, Rpt5, CHMP2B, Rpt6, bard, CG7611, CG14891, RYBP, vih, dbo, CG14316,
CG15286, PI31

Identifier: GO:0006511
Synonyms: ubiquitin-dependent protein breakdown; ubiquitin-dependent protein catabolism; ubiquitin-dependent protein degradation; ubiquitin-dependent proteolysis
Parent terms: is a modification-dependent protein catabolic process
Child terms with annotated genes: proteasome-mediated ubiquitin-dependent protein catabolic process (239); ubiquitin-dependent protein catabolic process via the multivesicular body sorting pathway (23); protein deubiquitination involved in ubiquitin-dependent protein catabolic process (1)
